# Failure Of Blastocyst To Hatch From The Zona Pellucida MP:0003694

Organism: Mus musculus
Source: Enrichr library MGI Mammalian Phenotype Level 4 2024
Set type: genes associated with a phenotype
Resource: http://www.informatics.jax.org/

Genes (48):
- Vav1 (vav guanine nucleotide exchange factor 1)
- Zfp830 (zinc finger protein 830)
- Exosc2 (exosome component 2)
- Smarcb1 (SWI/SNF related BAF chromatin remodeling complex subunit B1)
- Tgs1 (trimethylguanosine synthase 1)
- Cdx2 (caudal type homeobox 2)
- Orc6 (origin recognition complex, subunit 6)
- Zfp407 (zinc finger protein 407)
- Parg (poly (ADP-ribose) glycohydrolase)
- Thoc1 (THO complex 1)
- Txn1 (thioredoxin 1)
- Rnpc3 (RNA-binding region (RNP1, RRM) containing 3)
- Pold2 (polymerase (DNA directed), delta 2, regulatory subunit)
- Mcl1 (myeloid cell leukemia sequence 1)
- Kif11 (kinesin family member 11)
- Tshz2 (teashirt zinc finger family member 2)
- Cdh1 (cadherin 1)
- Syf2 (SYF2 homolog, RNA splicing factor (S. cerevisiae))
- Brk1 (BRICK1, SCAR/WAVE actin-nucleating complex subunit)
- Zc3h4 (zinc finger CCCH-type containing 4)
- Kansl3 (KAT8 regulatory NSL complex subunit 3)
- Sars1 (seryl-tRNA synthetase 1)
- Nle1 (notchless homolog 1)
- Gnl3 (guanine nucleotide binding protein nucleolar 3)
- Rbbp4 (retinoblastoma binding protein 4, chromatin remodeling factor)
- Srrt (serrate RNA effector molecule homolog (Arabidopsis))
- Med20 (mediator complex subunit 20)
- Aurka (aurora kinase A)
- Rbbp8 (retinoblastoma binding protein 8, endonuclease)
- Prpf4b (pre-mRNA processing factor 4B)
- Chek1 (checkpoint kinase 1)
- Ect2 (epithelial cell transforming 2)
- Snapc2 (small nuclear RNA activating complex, polypeptide 2)
- Hspa5 (heat shock protein family A (Hsp70) member 5)
- Dpagt1 (dolichyl-phosphate N-acetylglucosaminephosphotransferase 1)
- Cdca8 (cell division cycle associated 8)
- Birc5 (baculoviral IAP repeat-containing 5)
- CDK11A
- Pdcd2 (programmed cell death 2)
- Mmachc (methylmalonic aciduria cblC type, with homocystinuria)
- Tubgcp4 (tubulin, gamma complex component 4)
- Polr1d (polymerase (RNA) I polypeptide D)
- Exoc2 (exocyst complex component 2)
- Vezt (vezatin, adherens junctions transmembrane protein)
- Klf5 (Kruppel-like transcription factor 5)
- Alg14 (asparagine-linked glycosylation 14)
- Dctn6 (dynactin 6)
- Tmx2 (thioredoxin-related transmembrane protein 2)
